Organism: Macaca mulatta
Source: Gene Ontology annotations
Aspect: biological process
Evidence codes: IBA biological aspect of ancestor; IEA electronic annotation

Genes annotated directly (2):
- TMEM147 (transmembrane protein 147): involved in, IEA
- NUP155 (nucleoporin 155): involved in, IBA

GO term: protein localization to nuclear inner membrane
A process in which a protein is transported to, or maintained in, a location within the nuclear inner membrane.
Identifier: GO:0036228
Parent terms: is a protein localization to membrane; is a protein localization to nuclear envelope
